Methylophaga thalassica: curated Gene Ontology annotations
Source: UniProt-GOA
Evidence codes: IPI physical interaction

identical protein binding (molecular function, GO:0042802)
- Q83XK4 (Trimethylamine monooxygenase): enables, IPI with UniProtKB:Q83XK4 PMID:18443301
